endodeoxyribonuclease activator activity
Mus musculus, Gene Ontology annotations

Binds to and increases the activity of an endodeoxyribonuclease.

Identifier: GO:0140656
Parent terms: is a nuclease activator activity
Aspect: molecular function
Evidence codes: IEA electronic annotation; ISO sequence orthology

Genes annotated directly (1):
- Hmgb1 (high mobility group box 1): enables, IEA; ISO
